Organism: Homo sapiens
Source: ChEA3 tissue library, retina
Content: genes co-expressed with the factor in samples of this tissue

Co-expressed genes (300):
OR4A16, ZNF886P, CH17-212P11.5, TRAV20, BOLA3P2, MPZL2, KIAA0040, KLK6, CD163, YWHAEP7, CLDN17, LGSN, XXBAC-BPG118E17.10, C1orf116, CPB1, LYVE1, SLC25A18P1, KLK5, OR7C1, IGHV1-45, DEFB4A, SERPINB3, MRC1, DSG3, RNASEH2CP1,
MMP3, IGHV3OR16-8, OR4A12P, S100A9, CALML5, PRRG4, BFSP2, KRT14, SAA1, TMEM114, PI3, CRNN, CRYBB1, AL031664.1, SAA2, CSTA, LGALS7B, GNA15, CHI3L2, AL365273.1, MIP, LY6D, HCAR3, BFSP1, CD209,
SPRR2D, SPRR3, DEFB4B, CRYBA4, KRT6C, KRT6B, GPR15LG, SPRR2A, PCK1, LGALS7, CRYGS, S100A14, RP11-597M17.2, CRCT1, POU5F1P7, IL18RAP, SPRR1A, SPRR1B, IFITM1, KRT6A, IGHV1-3, OVOL1, GJA8, CRYBA2, SPRR2E,
RP11-244E17.1, CRYBB2, MARCO, KRT16, TRBJ1-4, LIM2, CRYBB3, IGHV3-65, IGHV4-55, CHI3L1, CRYBA1, CTC-518B2.8, GJA3, MT1CP, RP11-380D15.2, TMPRSS11D, CERS3, FAT2, TP63, IRF6, EHF, TMPRSS4, SCEL, RARRES1, LAD1,
CSF3, CRYGD, VCAM1, UGT1A3, ST6GALNAC1, CRYGB, KRT24, APOD, RP11-96J19.1, ETS2, FGFBP1, MMP27, COL17A1, MUC21, IGHV3-19, CAMP, TGM1, KRT5, SPINK5, ALOX15B, LENEP, AC007742.3, ELOCP26, RP11-483E23.5, LMX1B,
MS4A4A, TRAV8-4, ST14, HSD11B1, KRT17, KRTDAP, RP11-552J9.1, TMEM100, CCL21, SRD5A2, TNS4, ITGB6, UPK1B, MUC15, MMP10, TNXB, HCAR2, MUC22, KRT16P4, FAM20A, ADGRF4, CLCA2, CNFN, AP000867.14, POF1B,
APOBEC3A, PRYP4, CYTH4, SIGLEC7, CBLC, RP11-123J14.1, LYPD3, USP9YP25, GS1-410F4.5, SULT2B1, PTGS2, GJB2, YWHAEP3, RP11-123G9.1, MPZL3, CRYGA, SIGLEC12, AQP7P5, PRX, CCDC69, IGHV1-58, LAPTM5, NAMPT, IL1RN, MT1A,
RSPO4, STEAP4, ABCA12, AGR2, RASSF6, IVL, IL33R, ESRP1, SPATA20P1, ZNF750, TACSTD2, AEBP1, AQP5, PLA2G2A, S100A2, CEACAM5, SERPING1, CEACAM6, RP11-511B23.4, LEPR, SIGLEC1, FMO2, ADH1B, TRAPPC2P10, TNFSF10,
IFITM2, ADH7, FOXE3, MYOC, DMRTA2, SCUBE1, LRG1, SLC6A14, AC087499.9, CRISPLD2, NOD2, GBP2, UPK3BL1, MLANA, MFSD6L, KRT12, EVPL, SPRR2B, KRT1, CASP14, HGD, CH17-262H11.1, CALML3, ETNPPL, DEFB1,
SCARA5, SOX1, HCK, AQP3, IGLV3-25, STOM, CEACAM4, AC233755.2, EDN3, S100A8, ANGPTL7, FOXC1, RP11-147B8.3, BCL2A1, IGKV2-24, DSC2, XDH, ZNF970P, BCAS1, HCLS1, VIT, LCTL, F5, TGFB3, IFITM3,
BARX2, CLCA4, FCER1G, DEFB104B, BICDL2, EGLN3, EMP1, NECTIN4, DUOXA1, VGLL1, FMO1, FOLR2, RPS23P8, SLA, TTC22, EMILIN2, C1QTNF1, SLC34A2, CLDN8, CLEC7A, GJB6, KLK8, F13A1, PTK6, RGS2,
CSF2RB, GJB5, SLURP1, IL20RB, COMP, XKRYP3, C1QB, PROM2, DSP, DEFB104A, HP, KERA, ALOX5AP, VN1R64P, SERPINB11, HCG22, GRHL2, LY75, SPRR2G, BHLHE40, RBBP8NL, SERPINB1, MAFB, GRHL3, FCGR3A

Transcription factor: IRF4 (interferon regulatory factor 4)
